Gene group: Slc56 family of sideroflexins (SLC56)
Species: Drosophila melanogaster
Database: FlyBase gene groups
Identifier: FBgg0001661
Parent terms: subgroup of Transmembrane carrier proteins (SLC)

Members (2):
- Sfxn2 (Sideroflexin 2)
- Sfxn1-3 (Sideroflexin 1/3)
